Organism: Homo sapiens
Source: Enrichr library Virus-Host PPI P-HIPSTer 2020
Set type: human proteins that interact, or are predicted to interact, with a virus or viral protein
Resource: http://phipster.org/

Genes (34):
- YWHAZ (tyrosine 3-monooxygenase/tryptophan 5-monooxygenase activation protein zeta)
- SRC (SRC proto-oncogene, non-receptor tyrosine kinase)
- AR (androgen receptor)
- SKP1 (S-phase kinase associated protein 1)
- CUL1 (cullin 1)
- HSPA5 (heat shock protein family A (Hsp70) member 5)
- PPP5D1P (PPP5 tetratricopeptide repeat domain containing 1, pseudogene)
- RAC1 (Rac family small GTPase 1)
- HRAS (HRas proto-oncogene, GTPase)
- BBC3 (BCL2 binding component 3)
- SF3B6 (splicing factor 3b subunit 6)
- BAG3 (BAG cochaperone 3)
- SMAD3 (SMAD family member 3)
- ESR1 (estrogen receptor 1)
- VARS1 (valyl-tRNA synthetase 1)
- HSPA4 (heat shock protein family A (Hsp70) member 4)
- CDC42 (cell division cycle 42)
- STAT1 (signal transducer and activator of transcription 1)
- APP (amyloid beta precursor protein)
- COQ7 (coenzyme Q7, hydroxylase)
- TARS1 (threonyl-tRNA synthetase 1)
- ATM (ATM serine/threonine kinase)
- TPM4 (tropomyosin 4)
- RAB5A (RAB5A, member RAS oncogene family)
- STAT3 (signal transducer and activator of transcription 3)
- EP300 (EP300 lysine acetyltransferase)
- PIK3R2 (phosphoinositide-3-kinase regulatory subunit 2)
- AHCY (adenosylhomocysteinase)
- ARF6 (ARF GTPase 6)
- ELAVL1 (ELAV like RNA binding protein 1)
- UBC (ubiquitin C)
- CTNNB1 (catenin beta 1)
- GRB2 (growth factor receptor bound protein 2)
- RAD23B (RAD23 nucleotide excision repair protein B)

Gene set: Yaba monkey tumor virus anti-apoptotic membrane protein
